TRIM54
Homo sapiens, Harmonizome dataset Pathway Commons Protein-Protein Interactions

tripartite motif containing 54. The protein encoded by this gene contains a RING finger motif and is highly similar to the ring finger proteins RNF28/MURF1 and RNF29/MURF2. In vitro studies demonstrated that this protein, RNF28, and RNF29 form heterodimers, which may be important for the regulation of titin kinase and microtubule-dependent signal pathways in striated muscles. Alternatively spliced transcript variants encoding distinct isoforms have been reported. [provided by RefSeq, Jul 2008] (NCBI Entrez Gene Database, 57159)

Link: http://www.ncbi.nlm.nih.gov/gene/57159
Set type: interacting protein
Association: protein-protein associations from low-throughput or high-throughput protein-protein interaction data
Measurement: association by data aggregation

Genes (32):
MAPK3, USP15, ATXN3, OTUB1, YOD1, UCHL5, FLNC, UCHL1, UBC, USP5, USP21, OTUB2, TRIM63, USP8, CKM, USP2, USP7, USP18, UBE2I, PYGM, UBE2U, ATXN3L, JOSD1, ATXN7, STAM,
UBE2D3, UCHL3, SENP3, USP4, USP33, PRF1, TRIM55
